negative regulation of relaxation of smooth muscle
Canis lupus familiaris, Gene Ontology annotations

Any process that stops, prevents or reduces the frequency, rate or extent of relaxation of smooth muscle.

Identifier: GO:1901081
Synonyms: down regulation of relaxation of smooth muscle; down regulation of smooth muscle relaxation; down-regulation of relaxation of smooth muscle; down-regulation of smooth muscle relaxation; downregulation of relaxation of smooth muscle; downregulation of smooth muscle relaxation
Parent terms: is a negative regulation of relaxation of muscle; is a regulation of relaxation of smooth muscle
Regulates: negatively regulates relaxation of smooth muscle
Aspect: biological process
Evidence codes: IEA electronic annotation

Genes annotated directly (1):
- GRK2 (G protein-coupled receptor kinase 2): involved in, IEA
